Organism: Rattus norvegicus
Source: Rat Genome Database Pathway Ontology annotations
Evidence codes: ISO sequence orthology

Genes annotated directly (4):
- Cp (ceruloplasmin): ISO PMID:26437604
- Hamp (hepcidin antimicrobial peptide): ISO PMID:26437604
- Heph (hephaestin): ISO PMID:26437604
- Slc40a1 (solute carrier family 40 member 1): ISO PMID:26437604

Pathway: iron efflux pathway
A single system is involved in the efflux of iron from many cell types. As the iron crossing the membrane is the ferrous Fe(II), several oxidases carry out the formation of ferric Fe(III) which can be bound by the transferrin carrier.
Identifier: PW:0002632
Parent terms: is a iron transport pathway
